Transcription factor: IRF6 (interferon regulatory factor 6)
Species: Homo sapiens
Database: ChEA3 tissue library, retina
Content: genes co-expressed with the factor in samples of this tissue

Co-expressed genes (300):
MPZL2, TP63, MMP27, CHI3L2, MUC15, SLC6A14, C1orf116, TMPRSS4, SCEL, KIAA0040, UPK1B, SERPING1, CEACAM6, SCUBE1, APOBEC3A, FAM20A, F5, CLCA2, SLC34A2, MMP10, MUC21, CALML3, APOD, LGALS7, CEACAM5,
RASSF6, ADH7, AQP5, GJB2, PRELP, CCL21, TACSTD2, MYOC, HCAR2, KRT12, MLANA, GJB6, CLCA4, IFITM1, COL17A1, KRT24, KRT5, PLA2G2A, ANGPTL7, ST14, UNC93A, IL1RN, ETNPPL, CRYBA2, CFB,
KERA, CERS3, KRT15, LYPD3, TMPRSS11D, HCG22, RGS2, KRT3, MIP, AQP7P5, CRYBA1, TNFSF10, LAD1, DMRTA2, EGLN3, DSG1, CRYBB2, TNS4, TMEM100, ALOX15B, ST6GALNAC1, IGHV4-55, BFSP2, POF1B, FMO2,
HCAR3, CHI3L1, CRYBA4, LIM2, CRYGS, LYVE1, IGHV1-58, CSTA, NECTIN4, CBLC, FAM3D, IL20RB, RAB25, BFSP1, CXCL17, KRT13, SLAMF6P1, MRC1, S100A14, GPR15LG, PRRG4, HSD11B1, GJA8, MARCO, GBP2,
VGLL1, S100A8, CRYBB1, CLDN8, GPHB5, CRYBB3, UPK3BL1, SAA2, FMO1, EHF, ESRP1, STEAP4, GJA3, CD163, IRF4, MMP3, OR4A16, OTOP2, VIT, RSPO4, CCDC69, ITGB6, MS4A4A, EMILIN2, FOXE3,
FKBP5, ALDH3A1, CYBB, P2RY14, IFITM2, LGSN, S100A9, SYT8, MYH11, GNA15, DSG3, CALML5, SYNPO2, BCAS1, SIGLEC1, SLC13A4, VAV3, CSF2RB, ADGRF4, OPTC, TMEM114, LMX1B, TMEM273, HGD, VCAM1,
RBBP8NL, CRISPLD2, UGT1A6, BCL2A1, HOPX, RP11-380D15.2, EVPL, COMP, CEACAM4, HP, CRYGB, EDN3, FGFBP1, XDH, FAT2, GRHL3, IL20RA, PLVAP, BARX2, KRT14, CAPNS2, TSPAN1, KLK6, OR7C1, KRT1,
SLCO2A1, AL031664.1, MUC22, SAA1, CPB1, LAPTM5, PCK1, CXCL14, SPINK5, GALNT3, BOLA3P2, ETS2, SCNN1A, C1QTNF1, TRAV28, CAMP, ZNF750, CH17-212P11.5, ZNF886P, LGALS7B, PTK6, IRAG1, NCF4, MFSD6L, TMT1A,
C1QB, KRT16P4, MSMB, CRTAC1, RHOU, RARRES1, ABCA8, LSP1, AQP3, ITGB2, TNXB, RAB28P3, SERPINB3, GJB5, SEC16B, PIGR, YWHAEP3, IFITM3, RASAL1, CLDN17, DUOXA1, OVOL1, DEFB1, AEBP1, PPP1R12B,
CTSS, C1QA, A2M, CRNN, RP11-511B23.4, MT1A, SULT2B1, HCLS1, SERPINB1, PRX, DSP, DEFB4A, SPRR2A, KLK5, DEFB4B, TRAV20, TUBAL3, CHRM3, POU5F1P7, SPRR2D, KRT6B, KRT4, LY6D, CRYGD, SPRR3,
VSTM4, NOD2, FCER1G, STOM, MPZL3, UGT1A3, RGS5, F13A1, PERP, PITX2, OR4A12P, TGM1, AOC3, CCL23, GRP, CRCT1, ERICH5, DCN, MUC20, TGFB3, CD53, FOLR2, KRT6C, RP11-159K7.1, SPRR1A,
PI3, SPRR1B, KRT6A, SPRR2E, IGHV3OR16-8, TRBJ1-4, HCK, IGHV3-65, RP11-597M17.2, ABI3BP, CD209, MT1CP, BTBD16, HTR2A, DUOX2, KRT16, YWHAEP7, CTC-518B2.8, GGTA1P, BICDL2, AOC2, PROM2, CPAMD8, BHLHE40, ANP32BP2
